Set: HS274T
Species: Homo sapiens
Database: Harmonizome dataset CCLE Cell Line Gene Expression Profiles
Set type: cell line
Association: gene-cell line associations by differential expression of gene across cell lines
Measurement: gene expression by microarray

High expression (365):
OPN4 TRPC4 PDE3A FZD4 SLIT3 ATP13A3 KCTD16 ADGRF5 LRRC32 CLEC3B OPCML CACNB4 OLFM2 CMKLR2 PKD2 PEAK1 CDH11 COL6A2 RGS7BP SCUBE3 EVI5 EBF2 INKA2 ELN SYNPO2
LIMS2 ERCC6 DIAPH3 MEDAG TMEM200A OPTN ADAM10 TMEM127 SERPINB2 ITGBL1 PODN AEBP1 PEAR1 VCL LYVE1 OLFML1 SBSPON SLCO1C1 C11orf87 LOC100506725 STX2 EMILIN2 SGMS2 DHX29 ARSK
C1orf198 SEPTIN11 ARMCX3 ARHGAP1 OSR1 ADH1B RHOJ ITGA8 PRRT1 CLIC4 STAT1 LMOD1 LUZP2 ATP2B4 IRAG1 ATOSB AQP1 DOCK7 VASN FGF1 RGS4 PALM CRHBP EHD2 COBLL1
CDH13 NRXN3 SNX33 SLC12A6 STX12 PRKG1 PPP1R14A SLC12A4 DDAH1 FOXS1 ABCA9 TEK HSPB2 CALHM2 FLNC ADAM12 NIPAL3 RBMS3 SH3RF1 CD248 NLRP10 ANKRD1 INMT THSD7B TNS1
STK32B ADAMTS1 HHIP KCNS2 CCNYL1 CCN3 MFGE8 PGBD3 CYB5R3 SPTBN1 EXT1 MEX3B BST1 NAGK MICAL2 RNF180 FABP3 SASH1 ITGA7 CTAGE1 EDIL3 TIMP3 ROR1 RPTN KCNE4
CAVIN1 EHD3 FHL1 STC2 DLGAP4 CD81 FOXE1 DDR2 LINC00161 PLAC9 TBX18 MYO1C LAMC1 ADH1A TLR4 COL5A1 HSPB6 NTN4 PHACTR2 MN1 LASP1 ZBTB47 COX7A1 MXRA7 KCNK2
ENG ECRG4 PRELP PRRX1 CD59 NFASC MMP19 BMP1 PTX3 FST CALD1 EN1 DCTN1 FGD4 DENND5A CTIF SLC27A1 CDC42EP3 SLC9D1 TIMP1 RECK MYOZ2 MARCHF4 PEA15 FBN1
MYL9 SH2D4A SEMA5A NPR2 ENTPD4 BGN ADD1 SLC24A3 SNX25 NID2 LRRC2 PLXNA3 FBXL5 KATNAL1 COL4A1 RAB3B ANKRD30B ACAN EGFLAM FBLIM1 GZMK DNAJB4 COL12A1 FOXC2 CXCL12
RNF141 LOC100507165 RABGEF1 SHOC2 ARHGAP20 INPP5A TRIOBP ACVRL1 COL5A3 CCDC190 SERPINA9 CCIN ABI3BP UST LOX CALHM5 PCYOX1 MSRB3 CNN1 SSR3 ASAP2 YWHAH DDX20 RMDN2 FBLN2
NAV3 TJP1 PPME1 PTGIS NKAPL ARHGAP31 FAM43A SPAG9 CRYAB TNFRSF11B ACTG2 MYO1B FMN2 PDGFRB LRP1 CALU WDR1 ATP8B2 ANKRD34C CKAP4 GBE1 CCDC81 CCDC3 KIFBP MAP1LC3B
CALCOCO1 SCN9A HAPLN3 GREM1 B3GALT2 MPRIP CEMIP RGMB HRCT1 CERCAM RGS7 PARVA FAM114A1 ZBTB4 BMPER CAVIN2 PLPPR4 WNT2 SLC8A1 COQ10B FILIP1L NCKAP5 SOD3 FMOD CDC42EP2
BMPR2 MXRA8 SETD7 LOC100506929 ARSB IGFBP5 FBLN5 SCN8A SUGCT WWP2 ITIH3 MGAM CCDC80 COL4A2 NEK7 IGFBP4 TINAGL1 TP53I11 KCTD10 SH3D19 ACTA2 SEC31A ASPN LPCAT4 HOXC8
CCDC92 CACNA2D1 YPEL5 MEGF6 HTR7P1 UACA MYCT1 SYNC REEP3 FERMT2 HECW2 DOCK1 EDNRA PLAT KDELR2 MGLL PRR16 UTS2B TRAM2 FLNA NGF ABCA8 KCTD20 TMEM47 SPOCK1
THBS2 MYOCD PTGIR ALPK2 SEPTIN7 SNX19 FHL2 GPR176 ARHGEF17 CHSY3 PAFAH1B1 DEPTOR MINDY2 DPYSL2 LAMB2 ROCK2 IFIT5 QSOX1 GGT5 PLPP3 PGRMC2 SLC36A1 TMEM130 IPO5 CARMN
ADGRL4 BACH1 ADCY9 SERPINE1 ADAMTS2 TFDP3 TMEM50A LINC00619 LOXL2 IL6ST LRP10 ECM2 INHBA SLC1A7 STING1

Low expression (361):
TREH, LOC100507599, LOC100506473, MUTYH, SNORD104, SPRR2C, SPEN-AS1, CLASRP, PDHA2, RSPH4A, NOL12, CLCN2, ZMYND15, YJEFN3, SECISBP2, MRPS18B, LINC00308, CYRIB, NOP53, ZNF483, UTP18, EIF3H, MRPS30, CSTF3, DPH2,
MRPL9, NBEAL2, STRBP, MTFP1, DGKD, RPL30, CPSF4, GLI4, MRPS9, RPL35A, NFKBIE, PAFAH1B3, TAF1C, POLR2H, RCL1, TSEN54, TIMCC, ATP23, TIGD1, FTHL17, CORO7, NACA, ISOC1, ZNF692, MYCN,
LSM6, SNAI3, MRPS22, ABHD3, OARD1, CEP95, IQCB1, MRPL48, MEX3A, SNHG1, CHRNA5, RPA3, NDUFB9, MRRF, MRPL12, DUS1L, H4C7, MATN1, ORC2, HMGB3P1, RPS16, WDR90, SNRPA, NELFCD, SLC37A4,
TRBV10-2, PIGC, ONECUT1, TPD52, METTL5, RPS21, MDGA2, PRPF38A, EBAG9, SLC67A2, PNPT1, LOC100147773, MRPL22, ANP32A, DCTPP1, RIMKLA, FKBP4, METTL17, FBL, GTF3C2, SLC16A8, B4GALNT4, PSMD4, TCERG1, MIX23,
FANCL, C6orf118, UBXN1, MRPL11, SHANK1, SNHG7, SLC5A6, ZNF335, PDCD2L, COMTD1, OLA1, NOP58, CHRNG, COA6, LOC100270804, DUS4L, NHERF1, PARL, TUBA3C, MRPS5, ZNF511, EPB41, DSC3, PET117, EFCAB12,
BRIX1, FAM241B, ZNF707, POLR1H, TMEM14B, FLVCR1, POU5F1P3, GPR25, AKAP1, CMA1, USP3, RAE1, TMEM177, EPHX3, C1orf35, IMMP1L, MTLN, MRM1, FGFBP3, AARS2, CDK5RAP1, DHX35, PRPF19, PUS1, POLR1C,
KLHL1, UBXN2B, METTL18, NOL11, IGSF21, H2AC17, ACP1, CPNE4, AFG3L1P, GKAP1, BCCIP, SNTG2, GRM1, RAPGEFL1, FZD5, TMEM161B, MRPS23, CCT4, SHF, IMPA2, ANKHD1, RPS3, TRA2B, C11ORF48, RSBN1L,
OR5L2, SGSM1, ACAD10, PHF14, ABCB7, NSUN5P1, NPBWR1, HAPLN2, SLC22A6, RBBP4, TADA1, STOML2, PNLDC1, COA5, XIRP2, WDR64, NDUFAF6, NCAM2, APOO, CPSF6, BUD23, DAZAP1, MRPS15, MRPS34, AGBL5,
SFXN5, TUBA8, PPP1R35, TUT1, TREX2, PHB2, MAPKAPK5-AS1, DKC1, NACA4P, FAM162A, BCL2L11, DENND11, DDX27, SRSF2, WDR74, C19orf48P, PSMA6, PGAP2, NXT1, DNTTIP1, PHF5A, SNHG12, WBP2NL, NTHL1, PRDM8,
FOXH1, SP5, TOMM6, RPL23, POLR1B, ADGRA1, PTGR2, RBM14, CCL16, MAIP1, RPL13A, LOC100507316, CATSPER3, RBIS, PNN, COX5A, MRPS26, THOC1, TMEM186, MSI2, FAM217B, SMIM43, ADM5, PRMT1, PPT1,
DNAJA3, NAT10, INTS8, TARDBP, ANKRD2, DPH7, RPL5, FAU, NOXO1, PDCL2, MDS2, SEMA6B, HNRNPA1, RBP3, ATP5PO, ZNF276, PDSS1, NDUFS3, CDCA7, CYC1, TTF2, CHD7, TOR2A, U2AF1, NUBP2,
HESX1, NDUFAB1, COASY, NDUFA9, TFAM, PSMB7, PAICS, MARCHF10, ZNF581, TARS2, DNAJC2, MRPL47, CSTF1, NCF4, PSMB3, MRPL21, MRPL14, NOC4L, TMEM223, GUSB, DANCR, ECH1, FAM9B, NDUFS6, CNDP2,
EIF2B5, POLD2, DDX46, SNRNP200, ENSA, TCF20, CSTF2, MIR17HG, PIK3CB, MRPL58, GCHFR, CMSS1, LOC100505666, ANAPC7, SNHG20, CAPN14, RNF138, MCM3AP-AS1, RFC4, ZFAND1, GPR45, PAXBP1, LOC148413, UNK, ITPRID1,
TGIF2, RUVBL1, DUSP26, PAIP2, PRMT3, SLC15A2, TRMT61B, SFXN4, ASPDH, ZNF696, CIAO2A, KIF21A, RUNDC3B, MRPL3, LOC100630918, SNAPC5, EEF1E1, FASTKD4, SLC9A3-OT1, KICS2, PIDD1, KHDRBS1, MRGBP, NINJ1, LBR,
CPSF3, PXMP2, RBM27, PAN2, AGPAT5, PRR7, INTS6-AS1, GRK1, PLEKHN1, RPL38, CHCHD2
